# Aster

Organism: Homo sapiens
Source: Enrichr library Jensen COMPARTMENTS
Set type: proteins located in a subcellular compartment
Resource: http://compartments.jensenlab.org/

Genes (176):
HAAO, NEDD9, KIF18B, PAK2, MEST, MISP, CRYM, FLAD1, TLR1, INSC, CYP1A2, NAT2, KIFC1, DAAM1, TAF8, HPGDS, AKAP12, CETN2, RCC1, EPB41, SF3A2, CPAP, POMC, SRPX2, SHB,
PCM1, ERC2, NINL, RANBP9, CNTLN, HOOK2, DCTN1, HAUS6, IDO2, PFN2, VPS72, MAP2K7, BLOC1S2, NUBP1, URI1, DCTN2, RUNX1T1, NEK4, ODF2, PNCK, PAK6, NEK2, NEDD1, PKN1, MARK2,
RFK, ACMSD, NEK6, GPR176, CIB3, TCP10L3, CENPE, KNSTRN, CARS1, MC2R, ZSWIM2, AFM, CD79A, WAPL, SH3GL1, NIN, NEK9, PRL, SPAG5, SASS6, NUMA1, PAFAH1B1, KIF4A, CCNB1, NDUFB4,
IDO1, RIC8A, CYP1B1, MAPK15, CEP164, MAPK6, KYNU, DYNC1H1, EPAS1, ANLN, RAN, CLASRP, TAX1BP3, RGS14, GSTM2, FBXO5, CNTN6, PAK4, IFNL3, APEH, APC, RHOT1, PCNT, PLK1, SPOUT1,
CALM2, FIGN, MAPRE1, AMPD1, MTO1, KIF23, NUF2, H1-0, HAL, GSTZ1, TUBB2A, LRBA, CALM3, KIF13B, FAH, FGG, RANBP2, CLASP1, CNOT1, AURKB, MAF1, KYAT1, CMKLR2, POLR3A, PPP6R1,
RANGAP1, CDK5RAP2, INSRR, BCAN, MAD2L1, TUBE1, TOX, MAP2K1, WHRN, KMO, KIF5B, FMN2, ITGA2, CLIP1, PTK2B, CDK1, ECT2, CNTRL, FOLH1, PPP6C, PACRG, KIF15, LRRK1, CLTC, ERICD,
RIC8B, KIF20A, TPX2, CEP152, INCENP, PAK5, MAGEH1, AMT, TDO2, SPAG8, KPNB1, DLGAP5, WDR73, NUBP2, PARD6A, AURKA, CALM1, ZCCHC7, IL31RA, RHOA, CENPU, MYO10, DENR, PAH, KIF2C,
CRMP1
